cation binding
Pseudomonas aeruginosa PAO1, Gene Ontology annotations

Binding to a cation, a charged atom or group of atoms with a net positive charge.

Identifier: GO:0043169
Parent terms: is a ion binding
Child terms with annotated genes: AMP binding (3); spermidine binding (12); putrescine binding (13); thiamine binding (3); thiamine pyrophosphate binding (15); choline binding (5); metal ion binding (397); S-adenosyl-L-methionine binding (6)
Aspect: molecular function
Further genes annotated only to more specific terms: 424
Evidence codes: IEA electronic annotation

Genes annotated directly (2):
- PA4279 (pantothenate kinase): enables, IEA
- glgB (1,4-alpha-glucan branching protein GlgB): enables, IEA
